Pseudomonas putida DOT-T1E: curated Gene Ontology annotations
Source: UniProt-GOA
Evidence codes: IMP mutant phenotype; IPI physical interaction

protein-DNA complex (cellular component, GO:0032993)
- ttgR (HTH-type transcriptional regulator TtgR): part of, IPI with RefSeq:NC_018220.1 PMID:14506010; part of, IMP PMID:17498746; part of, IPI with RefSeq:NC_018220.1 PMID:17498746
- todT (Response regulator protein TodT): part of, IPI with RefSeq:NC_018220.1 PMID:18166197; part of, IPI with RefSeq:NC_018220.1 PMID:18950641; part of, IMP PMID:18166197

DNA-binding transcription activator activity (molecular function, GO:0001216)
- todT: enables, IPI with RefSeq:NC_018220.1 PMID:18166197; enables, IPI with RefSeq:NC_018220.1 PMID:18950641; enables, IMP PMID:18166197

DNA-binding transcription repressor activity (molecular function, GO:0001217)
- ttgR: enables, IPI with RefSeq:NC_018220.1 PMID:14506010; enables, IMP PMID:17498746; enables, IPI with RefSeq:NC_018220.1 PMID:17498746

identical protein binding (molecular function, GO:0042802)
- todS (Sensor histidine kinase TodS): enables, IPI with UniProtKB:E0X9C7 PMID:16702539

transcription cis-regulatory region binding (molecular function, GO:0000976)
- ttgR: enables, IPI with RefSeq:NC_018220.1 PMID:14506010; enables, IMP PMID:17498746; enables, IPI with RefSeq:NC_018220.1 PMID:17498746
- todT: enables, IPI with RefSeq:NC_018220.1 PMID:18166197; enables, IPI with RefSeq:NC_018220.1 PMID:18950641; enables, IMP PMID:18166197
